Organism: Rattus norvegicus
Source: Gene Ontology annotations
Aspect: molecular function
Evidence codes: IEA electronic annotation; ISO sequence orthology; ISS sequence or structural similarity

Genes annotated directly (1):
- Dxo (decapping exoribonuclease): enables, ISS; IEA; ISO

GO term: RNA NAD+-cap (NAD+-forming) hydrolase activity
Catalysis of the reaction: a 5'-end NAD+-phospho-ribonucleoside in mRNA + H2O = a 5'-end phospho-ribonucleoside in mRNA + H+ + NAD+.
Identifier: GO:0110152
Synonyms: RNA NAD-cap (NAD-forming) hydrolase activity
Parent terms: is a hydrolase activity, acting on acid anhydrides, in phosphorus-containing anhydrides; is a catalytic activity, acting on RNA
